Organism: Homo sapiens
Source: Harmonizome dataset COMPARTMENTS Text-mining Protein Localization Evidence Scores
Set type: cellular component
Association: protein-cellular component associations from automated text-mining of biomedical literature
Measurement: association by text-mining

Genes (88):
- H2AX (H2A.X variant histone)
- ATM (ATM serine/threonine kinase)
- MDC1 (mediator of DNA damage checkpoint 1)
- UIMC1 (ubiquitin interaction motif containing 1)
- RNF168 (ring finger protein 168)
- BRCA1 (BRCA1 DNA repair associated)
- RNF8 (ring finger protein 8)
- RAD51 (RAD51 recombinase)
- MRE11 (MRE11 double strand break repair nuclease)
- CHEK1 (checkpoint kinase 1)
- ZNF668 (zinc finger protein 668)
- RAD50 (RAD50 double strand break repair protein)
- PRKDC (protein kinase, DNA-activated, catalytic subunit)
- BARD1 (BRCA1 associated RING domain 1)
- INTS3 (integrator complex subunit 3)
- PSMD14 (proteasome 26S subunit, non-ATPase 14)
- UBA6 (ubiquitin like modifier activating enzyme 6)
- INIP (INTS3 and NABP interacting protein)
- MCPH1 (microcephalin 1)
- UBE2N (ubiquitin conjugating enzyme E2 N)
- TP53 (tumor protein p53)
- MDM2 (MDM2 proto-oncogene)
- PPM1D (protein phosphatase, Mg2+/Mn2+ dependent 1D)
- WRN (WRN RecQ like helicase)
- ATRIP (ATR interacting protein)
- RAD52 (RAD52 DNA repair protein)
- ELF4 (E74 like ETS transcription factor 4)
- TGM6 (transglutaminase 6)
- BRCA2 (BRCA2 DNA repair associated)
- TOPBP1 (DNA topoisomerase II binding protein 1)
- FANCD2 (FA complementation group D2)
- TP53BP1 (tumor protein p53 binding protein 1)
- NBN (nibrin)
- RECQL4 (RecQ like helicase 4)
- PPP4R2 (protein phosphatase 4 regulatory subunit 2)
- KAT8 (lysine acetyltransferase 8)
- TERF2 (telomeric repeat binding factor 2)
- UBD (ubiquitin like modifier D)
- FAN1 (FANCD2 and FANCI associated nuclease 1)
- SENP6 (SUMO specific peptidase 6)
- RBBP8 (RB binding protein 8, endonuclease)
- PHF13 (PHD finger protein 13)
- NABP2 (nucleic acid binding protein 2)
- TERF1 (telomeric repeat binding factor 1)
- NUSAP1 (nucleolar and spindle associated protein 1)
- PRMT1 (protein arginine methyltransferase 1)
- RAD9A (RAD9 checkpoint clamp component A)
- HINT1 (histidine triad nucleotide binding protein 1)
- CDKN2A (cyclin dependent kinase inhibitor 2A)
- PSMA1 (proteasome 20S subunit alpha 1)
- TADA3 (transcriptional adaptor 3)
- TPX2 (TPX2 microtubule nucleation factor)
- RECQL5 (RecQ like helicase 5)
- PSPC1 (paraspeckle component 1)
- NTHL1 (nth like DNA glycosylase 1)
- POT1 (protection of telomeres 1)
- STAT5A (signal transducer and activator of transcription 5A)
- VRK1 (VRK serine/threonine kinase 1)
- H2AC20 (H2A clustered histone 20)
- H2AC18 (H2A clustered histone 18)
- H2AC19 (H2A clustered histone 19)
- DDX1 (DEAD-box helicase 1)
- SUMO3 (small ubiquitin like modifier 3)
- RNF2 (ring finger protein 2)
- YWHAG (tyrosine 3-monooxygenase/tryptophan 5-monooxygenase activation protein gamma)
- SUMO2 (small ubiquitin like modifier 2)
- GADD45A (growth arrest and DNA damage inducible alpha)
- RECQL (RecQ like helicase)
- MRC1 (mannose receptor C-type 1)
- SLX4 (SLX4 structure-specific endonuclease subunit)
- KIF15 (kinesin family member 15)
- CDKN1A (cyclin dependent kinase inhibitor 1A)
- GTF2H4 (general transcription factor IIH subunit 4)
- BID (BH3 interacting domain death agonist)
- PRKN (parkin RBR E3 ubiquitin protein ligase)
- BMI1 (BMI1 proto-oncogene, polycomb ring finger)
- FANCF (FA complementation group F)
- DDB2 (damage specific DNA binding protein 2)
- MAPK14 (mitogen-activated protein kinase 14)
- PIAS4 (protein inhibitor of activated STAT 4)
- KIFC1 (kinesin family member C1)
- TRIM28 (tripartite motif containing 28)
- EPN1 (epsin 1)
- CUX1 (cut like homeobox 1)
- PTPA (protein phosphatase 2 phosphatase activator)
- PIAS1 (protein inhibitor of activated STAT 1)
- HMX1 (H6 family homeobox 1)
- FANCI (FA complementation group I)

Gene set: site of double-strand break
A region of a chromosome at which a DNA double-strand break has occurred. DNA damage signaling and repair proteins accumulate at the lesion to respond to the damage and repair the DNA to form a continuous DNA helix. (Gene Ontology, GO_0035861)
